Disease: primary ciliary dyskinesia 30
Species: Homo sapiens
Database: Rat Genome Database disease ontology annotations
Description: A primary ciliary dyskinesia that is characterized by autosomal recessive inheritance with outer dynein arm defect, recurrent upper and lower airway disease, bronchiectasis, nasal blockages, polyps, otitis media, and variable occurence of laterality defects and has material basis in homozygous mutation in the CCDC151 gene on chromosome 19p13.
Identifier: DOID:0110624
Synonyms: CILD30; ODAD3-RELATED CONDITION; primary ciliary dyskinesia 30, with or without situs inversus; primary ciliary dyskinesia 30 without situs inversus
Parent terms: is a primary ciliary dyskinesia
Evidence codes: IAGP association of genotype and phenotype; ISS sequence or structural similarity

Genes annotated directly (1):
- ODAD3 (outer dynein arm docking complex subunit 3): IAGP from ClinVar; IAGP from OMIM; IAGP from ClinVar PMID:16199547; 6 more
